Organism: Bos taurus
Source: Gene Ontology annotations
Aspect: biological process
Evidence codes: ISS sequence or structural similarity

Genes annotated directly (1):
- NFIB (nuclear factor I B): involved in, ISS

GO term: negative regulation of mesenchymal cell proliferation involved in lung development
Any process that stops, prevents or reduces the frequency, rate or extent of mesenchymal cell proliferation involved in lung development.
Identifier: GO:2000791
Parent terms: is a negative regulation of developmental process; is a negative regulation of multicellular organismal process; is a negative regulation of mesenchymal cell proliferation
Regulates: negatively regulates mesenchymal cell proliferation involved in lung development
